# NCIH1650-lung

Organism: Homo sapiens
Source: Enrichr library Achilles fitness
Set type: genes whose shRNA knockdown changes the fitness of a cancer cell line more than in other lines
Resource: http://www.broadinstitute.org/achilles

Fitness increased (97):
EMX2, PAPPA, CSF1, CACNA2D4, FFAR2, IFNA21, TAOK1, EGFL6, BCR, RHAG, CCDC12, SLC17A7, NR5A1, ANGPT2, POLR3G, EHMT2, YPEL2, OR51V1, GTF3C4, PCSK4, PTGR1, HMMR, MYBL1, MYNN, SLC23A1,
HES4, MITF, SHC4, HUWE1, LIMK2, USP17L4, DHX38, CHRNB2, TLR4, PLK2, MED14, KRT1, TBC1D2B, SLK, NUCB1, CCR8, DEPP1, SUB1, RGN, PSEN2, OR1N2, CTRL, RBM19, SKIL, MDM4,
MICU2, GBX2, SMU1, OSR1, SLC37A1, FRAT1, TAS1R2, UTP4, PLSCR4, EBF1, CPA6, LZIC, RALBP1, NRG1, SLC5A3, MCTP1, ESPL1, PARP10, PLA2G7, UBE3A, SOX30, MED1, RNF144B, PSMA7, CLDN8,
BIRC5, DPYD, DPP9, LGSN, TAF2, PPP2R2D, ARF5, HSPA4, ARHGAP15, LARGE1, AKAP10, OGFOD1, ACTR2, VAMP7, ZNF737, ARPC4, MYO18A, CALM2, PUF60, WDR90, ZNF566, HCN1

Fitness decreased (145):
ABCB7, ABLIM3, ACTB, ADAR, ALDH1B1, AP2M1, AP2S1, APOM, AQP3, ARHGDIG, ARL13B, ATP6V1B2, BCL2L1, BTG2, CASP2, CCR7, CDC25B, CELSR1, CHAF1A, CHD2, CHST14, CLDN14, COL4A2, COL5A2, COPE,
COX8A, CP, CPLANE2, CTR9, CUL5, CWC22, CYBRD1, CYP2C9, DAG1, DMBX1, EDF1, ELAC2, ENO1, ERF, ETNK1, FCRLA, FGD5, FOXB1, FOXK2, FOXM1, FUBP1, FZD8, GGT2P, GGTLC1, GGTLC2,
GMDS, GTPBP3, H2AB2, H2AC8, HAUS1, HCRTR2, HNRNPM, HOXA4, HPD, HRK, HSDL2, HSPA1A, IARS2, IFT27, IGF2BP1, IGFBP1, IL1R1, INMT, ISCU, ITGA2B, ITGA4, KCNB2, KCNG4, KLF15, KLK1,
LAMA3, MARF1, MGAT2, MLC1, MNT, MORC3, MTA1, MXD3, NCOA4, NEDD8, NPHP4, NPTN, OC90, ONECUT2, OXCT1, P2RY8, PAQR3, PARP12, PDIK1L, PEX1, PEX5, PGP, POLR1C, PRPF38B, PTGER3,
PTPN11, RAB31, RAB33A, RAB43, RARB, RHOT1, RNF149, RPGR, RPS12, RPS15, S100A4, SDS, SF3A2, SGCB, SIRT1, SIX6, SLC12A1, SLC25A27, SLC6A9, SLIT2, SMARCA4, SNRPF, SOD1, SOX14, SPARC,
SQOR, SRSF7, SULT1C4, SYT9, TEAD3, TFRC, TRIM26, TRIM36, TSC22D4, TUBGCP3, UBE3B, UFC1, UNKL, WDR18, WDR44, ZC3H18, ZNF41, ZNF420, ZNF800, ZRANB2
